Gene list: EHHADH-AS1
Species: Homo sapiens
Database: Enrichr library lncHUB lncRNA Co-Expression
Set type: genes whose expression correlates most with the named gene across public RNA-seq samples
Resource: https://amp.pharm.mssm.edu/lnchub/

Genes (100):
A1CF, ABCB11, ABCB4, ABCC6, ABCG8, ACAA2, ACMSD, ACOT12, ACOX2, ACSM2B, ACSM5, ADH1A, ADH4, ADH6, AFM, AGMO, AGXT2, AKR1D1, ANGPTL3, AOX1, APOA5, BHMT2, BPHL, C6, C8A,
C8B, CIDEB, CPB2, CPN2, CPT2, CYP2C8, CYP2C9, CYP4A11, CYP4A22, CYP4F2, CYP8B1, DAO, DMGDH, DPYS, EHHADH, ETFDH, F11, F13B, F9, FMO4, FTCD, GCKR, GLYAT, GLYATL1, GYS2,
HAAO, HAO1, HGD, HMGCL, HPX, HSD17B6, HYAL1, INHBC, KHK, KLKB1, MAT1A, MMUT, MTARC2, NR1H4, OTC, PAH, PANK1, PBLD, PCK2, PECR, PIPOX, PLG, PLGLB2, PON1, PROC,
PROZ, PXMP2, RBP4, RDH16, RGN, RIDA, SARDH, SCP2, SEPSECS, SERPINA10, SLC10A1, SLC16A13, SLC17A2, SLC25A20, SLC27A2, SLC27A5, SLC2A2, SLC38A4, SLCO1B1, TEX56P, TFR2, TLCD4, TTPA, UGT2B10, UPB1
